Organism: Homo sapiens
Source: Harmonizome dataset DISEASES Text-mining Gene-Disease Association Evidence Scores
Set type: disease
Association: gene-disease associations from automated text-mining of biomedical literature
Measurement: association by text-mining

Genes (2805):
FLT3, CD34, BCR, CD33, ABL1, RARA, RUNX1, CD19, ASRGL1, CD7, NPM1, CD5, CD38, CSF2, ETV6, TP53, EVPL, FER, IL3, IL2, NCAM1, CD4, HOXA9, TAL1, IFNA1,
MYH11, WT1, JAK2, CASP3, CD22, IGH, HOXD9, MPO, RUNX1T1, TCF3, NUP98, PBX1, BAX, ABCB1, PML, CR1, FUT4, BCL2L1, ITGAM, ZBTB16, IGHV5-51, DNTT, MEIS1, AKT1, ANXA5,
NOTCH1, TCL1A, HLA-C, HRAS, IKZF1, TET2, KMT2A, SRC, CHL1, MYB, CRKL, RARS1, CD52, IDH1, DNMT3A, CCND1, IL2RA, HLA-A, FIP1L1, DCK, CASP8, LYN, MLLT1, BCL2, HDAC9,
LMO2, BAALC, ASXL1, CSF3R, XIAP, IDH2, CDA, H3-3B, H3-3A, H3-7, NRAS, KRAS, TNF, PAX5, NUP214, ACP3, CSF3, JUN, ATM, PDGFRA, SYK, CDKN2A, PARP1, LYZ, BIRC5,
CASP9, MTOR, CD40, GATA2, TNFSF10, ELL, PDGFRB, BCL2L11, ARHGEF1, CD9, STAT3, AGO2, CEBPE, ADA, MECOM, TLX3, CD80, CSF1R, THPO, ASNS, ABCG2, DHFR, PTPN11, TPMT, CBFA2T3,
MNX1, TFRC, ALPP, ALPL, ALPG, DNMT3B, CENPV, HBZ, LYL1, CD86, DEK, PRAME, TOP1, B3GAT1, MYC, THY1, B2M, MLLT3, CXCL12, BTK, PAX2, CD40LG, MYO1G, TRAC, BCL3,
MN1, TLX1, CRLF2, LCK, FASLG, CD44, IL4, CD79B, ABCC3, EZH2, CDKN1A, PREB, IFNA2, BCL11B, ICAM1, ITGB3, DOT1L, MDM2, CD79A, SPI1, KITLG, FGFR1, GRB2, HSP90AA1, SLC22A1,
AFF1, STAT5B, MLLT10, TYMS, PIGA, JAK1, JAK3, MPL, ITGAL, SLC35B2, IL7, IL6, NR3C1, KAT6A, CREBBP, TMEM132D, HOXA10, CREB1, PNP, CNTN2, KLRK1, MRTFA, CDKN1B, FOS, IRF8,
MTHFR, LMO1, TARP, IL1B, CDK2, CD83, CD58, CBL, ITGAE, BCL6, CCND2, NT5E, GSTM1, FBXW7, MLLT6, DNMT1, ETS1, HOXB4, CDKN2B, HDAC1, GSTA1, GSTT4, GSTT1, GSTA2, MLF1,
PTEN, GSTA4, FN1, GSTA3, IGHV3-21, CSF2RA, STAT1, PTPA, F3, WDR5, ITGA2B, HLA-B, CD68, TGFB1, BIRC3, KIT, CD24, REL, CCR7, ITGA5, SH3GL1, KIR2DL1, HOXD13, SRSF2, ITGA4,
SP100, CD2, MAP3K20, CD96, SETBP1, HSPA4, TXN, IGHV3-9, GZMB, GAB2, ARID5B, IGHV4-39, EBF1, PRF1, PIM2, RBBP5, F2, IRF4, H2AX, DIABLO, KMT2B, FPGS, ZHX2, MIR223, PTPRC,
BMI1, STAT5A, PBX3, CDK4, IGHV1-69, MCL1, LEF1, VAV1, SIGLEC10, ASH2L, TERT, CLLU1, RB1, DACH1, CD37, ALB, CCNA1, CD27, NFKBIA, TYRO3, GFI1, ERVW-1, CLEC12A, FLT1, SEPTIN6,
IGHV4-34, ABL2, HCK, FADD, AURKB, CCND3, DDX10, ARHGAP45, MAPK8, CCNB1, ITGAX, FXYD5, BIRC2, CD36, SERPINC1, RGMA, MVP, PTPN3, MTAP, OAT, CHEK1, CDK6, P2RY8, RELA, CASP2,
CCL3, PRKDC, RAPGEF1, KMT2E, AICDA, DAXX, RAG2, HLF, IL1A, AIFM1, DLEU2L, ELANE, KIR3DL2, NUMA1, NCOR1, SCARB2, GSTP1, KLRC1, ID4, EPOR, RNASEH2A, EP300, IL15, CILK1, ABCC1,
PROM1, U2AF1, CRK, RBM15, XPO1, CD69, CAT, APAF1, CDK1, RAD51, SLC29A1, NF1, SCARB1, NCR1, TAL2, EIF4EBP1, TF, MMP9, VEGFA, KLRD1, FOXP3, EGR1, GMPS, TRIB2, CXCR4,
IRF1, TK1, GP1BA, MSI2, RAG1, PHF6, PTHLH, C19orf48P, ALK, GLIS2, DAPK1, BCL11A, BECN1, FTL, NCOA2, GADD45A, TOP2B, RAC1, FTH1, GGH, ELL2, RAC3, PSMA7, NT5C2, MACROD1,
CARS1, TYK2, TCL1B, AFF4, CD200, EPO, SELL, EIF4E, MX1, IL7R, FGF2, SEPTIN5, FANCL, ETS2, ZMYM2, ATR, DOK1, PCNA, PRDM16, LPO, ACTB, HOXB8, CARD17P, IL2RG, MX2,
ATL2, JUND, FES, TNFSF13B, RPN1, ACTG1, PRKN, GUSB, IFNA21, IGHJ6, IMPDH1, INPP5D, SERPINF2, LGALS4, SBDS, SERPINH1, FANCA, HPRT1, SETD1A, CD59, KIR2DL3, PLCG1, CASP8AP2, BRD4, KAT2B,
CD8B, IFNA17, CYP1A1, PRTN3, CTSG, VCAM1, HDAC3, CD72, TRIB1, ABCC4, PGM1, RPS6KB1, USP42, IGKV2-30, COLEC10, PLG, MME, LTF, DECR1, ALOX5, HOXA6, ERF, PIM1, IL11, MIR17,
KLF10, PIDD1, IGHV3-30, HOXA5, HOXA4, HCLS1, NAAA, SRF, FYN, BLNK, SLC6A7, GAPDH, CCR5, GFI1B, EIF3A, IL3RA, HLA-G, IFNG, KDR, NOMO1, PBX2, XRCC6, PTPN6, SOD2, CDK9,
FANCC, SOX4, SP140, TERF1, ASB2, RET, ELF4, CDX4, ELN, G6PD, ERG, PSIP1, AXL, ZNF384, SET, TNFRSF1A, LTA, PTPRD, SUMO1, SEPTIN9, RASA1, PTPN12, CALM1, AFDN, IGF1,
RBPJ, MNDA, LCP2, ITGA2, GATA1, MAF, IL10, RASGRP1, IGKV1-39, NSG2, MAML1, SKP2, RANBP17, RUNX2, TCF12, C1QBP, KIR3DL1, HBA2, ANXA2, IL5, DDIT3, BCL2L10, ULBP1, HBA1, BCOR,
ZRSR2, POMP, XRCC1, PICALM, RAC2, RAP1GDS1, ERBB2, CXCL8, SALL4, BCL2A1, PF4, ODC1, THBD, SULT2B1, SUZ12, ESR1, LAT2, HEMGN, NOTCH2NLA, KDM6A, CEACAM8, PMAIP1, UGCG, GYPA, EIF2AK3,
ANPEP, F8, EPS15, SLC5A7, TNFSF9, FGR, CDC42, CD48, H4C3, H4C2, H4C1, H4C6, H4C5, H4C4, H4C12, H4C11, H4C9, H4C8, H4C15, NOTCH2, H4C14, RUNX3, SH2D1A, H4C13, H4C16,
CADM1, CD6, FUS, PLK1, MLLT11, CSF1, ABCB9, CD55, MATK, MAPK14, TIA1, AKAP13, RELB, SLC29A2, GATA3, FCER2, LAT, PLEK, DCTD, CDC25A, NOL4L, GPX1, VWF, MAPK3, CYP26A1,
TOP3A, VDR, VIM, H2AC20, CHIC2, DPY30, H2AC18, H2AC19, DLEU1, MMP2, MTRR, HBG2, FMOD, FANCD2, TCN1, FAXDC2, CLEC4C, KDM1A, HPGDS, CCL19, BACH2, SUV39H1, IRF2, ROR1, KRT38,
PDGFB, HLA-DRB1, CBFA2T2, SMARCA2, TLR9, MAPK1, CD47, LIG4, NUMB, EGFR, PGK1, PPBP, CALM3, SMO, DHDH, CALM2, CTLA4, CALR, ANK1, CD276, HOXB3, STMN1, DNAH8, PIK3CD, ADK,
XPR1, NQO1, ELL3, MS4A1, MIR10A, CDC25C, CCNA2, NPTN, ID1, CUX1, EAF2, GPX5, CXCR5, ENDOG, PHYH, ULBP2, GPX4, MKI67, OSTC, CDKN2D, ERCC2, CD70, IGKV3-20, JAG1, SH2B3,
PHF23, PXN, CASP6, CBX8, MRE11, FCGR1A, CR2, PI3, SOCS3, MCF2, SETD7, THRA, NRP1, PTER, CD14, CRYZ, KAT5, RPS14, H2AC14, H2AC7, ASPNAT, KIR2DL2, DGUOK, H2AZ2, CYP2E1,
H2AB2, MACROH2A2, SPHK1, H2AB1, P2RX5, TRIM37, H2AJ, FHIT, H2AC12, ABO, CASP4, RAD50, H2AC17, PLVAP, RCSD1, CD247, ITGB2, BUB1B, H2AC8, H2AC4, MICA, IFNB1, HLA-E, MTR, CHMP5,
CXCR3, SHMT1, DNAJC2, HMMR, H2AC11, IGHJ3, HOXA13, XRCC3, PRRX1, NUDCD1, CSN1S1, RANGAP1, ZAP70, TSPO, AHCY, MLH1, BAD, RXRA, ADAM29, ATG7, HOXA11, TET1, LAMP1, PIM3, CASP7,
CRP, IRF6, CD74, PTGS2, CTRL, RNF4, HDAC2, USP7, SLC19A1, POMC, NOTCH4, CD3D, S100A10, NFAT5, LIG1, FAS, MACROH2A1, FOLR2, MTCP1, CFLAR, MAPK9, IGF1R, FCMR, TOM1, LIG3,
CEBPD, CISH, MMP11, KAT6B, MMUT, ATG5, PGM3, BRCA2, TLR4, ITPA, BRPF1, HOXC8, TLR7, HLA-DRB4, TCTA, ANXA8, AVEN, LORICRIN, SETD2, FGF1, TRAF3, PTH, CD226, CEACAM6, MRPS7,
CD1D, HOXC13, SFRP5, SMARCA4, SIRT1, SSBP2, EAF1, HMOX1, BCL10, GLS, FGFR1OP2, TNFRSF10B, GLB1, BBOX1, JAG2, SOCS2, DLX4, HOXA2, CDKN2C, MIR21, FCRL1, UEVLD, EWSR1, SLCO1B1, PKM,
CCL4, HDAC6, HAX1, SUMO2, BLVRB, CBFB, SETD1B, WEE1, CDX2, SLC20A2, TNFRSF8, RFC1, NME2, SSX2IP, RASGRP4, CDAN1, HIC1, HMGA2, MEF2C, HIP1, BRCA1, GLS2, CD177, MLF2, PTK7,
MEN1, BANF1, MSH2, INS, WNT16, KLF4, NDUFAB1, CD63, AMD1, BBC3, RAD21, ASXL2, PRMT1, PPIG, PRDM1, CDKN1C, BIRC7, COL18A1, BMF, DGCR8, LRPAP1, NFKB2, CEBPZ, RIN1, IPO4,
SRM, ZMYM3, USO1, SEPTIN11, IGFBP3, CCNG2, SELE, SOX11, SFRP1, SFRP2, ICAM3, CDH1, CALCA, S100A9, ZKSCAN7, HEXIM1, STIL, ERAS, AURKA, CYP3A4, HOXB7, LIFR, BAK1, LPL, VENTX,
PPP1CC, HIF1A, RNASE1, GYPE, P4HB, CCR1, HPR, AKAP17A, NME1-NME2, MGAM, ABCA3, BIRC8, POLL, IL9, CXCL9, NSMCE2, ID2, SENP1, CCL2, AHI1, ANXA1, TAF15, PRODH, CD1A, TLE4,
MIR146A, PPP2R5C, SOCS1, ZFP36L2, MERTK, MYCBP, BCL2L12, GNG8, HLA-DPB1, TNFSF8, KLRA1P, TOP2A, ETV7, PLAGL2, ATF5, DTX1, GLI1, ATF4, SMARCB1, SP1, IGFBP2, PKLR, WDR76, CYGB, MIXL1,
CASP10, PLAUR, CXXC5, CLEC2B, TBL1XR1, PCBP2, CD160, MAP4, IBTK, SRI, PRDX5, CLEC3A, ULBP3, SFRP4, LGALS7, IGHV4-59, ANGPT2, CTNNA1, HDC, PTPN2, CEBPB, NOTCH3, KBTBD11, CCNE2, HP,
HIPK3, POLDIP3, IL1RAP, SIRPA, APP, LEP, BLZF1, ESPL1, SUMO3, PPARG, FKBP4, ISG20, CD163, FANCF, MIRLET7B, ZNF496, GADD45B, APPL1, CDK7, NCKIPSD, IGHV3-7, RAD52, BIRC6, SPIB, LDB3,
AHR, MAFB, SIN3A, IGHJ4, NMU, POGZ, FGFR3, IGLV2-8, DAP, GZMA, MSH3, NGFR, TLE1, BUB1, DUSP16, DNAJA1, CCNT1, CYP2B6, TARS1, ICAM2, CLEC10A, CEBPG, APRT, HNF4A, TINF2,
IGLV7-43, BMP4, MIR19A, BGLAP, PPP2CA, GGT1, NR4A3, PLSCR1, CD3G, BCORL1, PDE3B, ZFYVE19, NSD3, NOG, SIAH1, RRM1, HOXC11, CXCR1, RCC1, SKP1, TASP1, SLITRK1, XBP1, PRDM12, SMAD3,
KLRC2, CDR2, LATS2, TNS1, TCN2, GSR, SAA1, RHD, CXCL13, TNFRSF10A, C11orf68, CAMLG, ZFPM1, CT45A2, CT45A3, STAT6, PPP1R15A, DAZAP1, HSPA4L, PTPRJ, SLC2A1, PTK2B, KLRC3, GAS6, PPP1CB,
CYP2D7, BAG1, MYCN, FZD9, PLAT, PDLIM7, NKX2-5, FCGR3A, CCL21, PRAM1, RARG, PLAU, JUNB, PDE4A, BRD1, LONP1, SMAD4, CXCL10, ATIC, CARTPT, CYP2D6, PLK2, CDH13, SNAP91, TNFRSF1B,
SF3B1, DUSP7, ITGA6, ABCC2, F7, RIPK1, C5AR1, PPAT, NUP155, ELF2, CEP170B, TNFAIP3, SPRYD7, TCL6, PHB1, LEPR, PTS, MTX1, ENO2, PDCD5, NUP88, MBTPS1, UCHL5, CCL22, DICER1,
EML1, CREBL2, IGLJ2, XAF1, HNRNPK, PRMT2, ST3GAL2, LDB1, NRIP3, MYD88, SMAD5, BST1, CDC37, FNBP1, BAG3, FSTL3, ZNF10, RPSA, ARHGAP26, CARD11, CASP5, LDHA, CCR6, PPP1CA, IGHJ5,
IGKV1-5, CNOT6, F5, KCNH6, MTHFD1, RBBP4, PROS1, VEGFC, SARS1, ITGB7, SDC1, HCFC1, HLA-DQB3, UBE2H, VIL1, MYL9, AR, TNFRSF13C, TBX21, GYPC, DRC9, CRLF1, CEP43, MRTFB, EIF2S1,
CTCF, CABIN1, SIGLEC7, IL2RB, TSPAN7, ARHGAP20, DDR1, SAMD9L, IKBKB, LAP3, HSD11B2, GSN, NAT8, NFE2, FBL, ZNF382, IGKV1D-42, SQSTM1, GOT2, NFKB1, PIK3C3, SPN, PTTG1, EEF1A1P6, DLL1,
ISG15, ABCB4, MET, TRAF1, SEMG1, GZMM, HSPA9, IGHV1-8, SELP, CCL5, TESC, NUCLEOLIN, SERPINB9, SPP1, ARHGEF12, MALL, OPRK1, NGF, CKAP2, SMAD2, RNASE2, NUMBL, HLX, FOXO4, HSPA8,
HPX, MIR100, INSR, FKBP5, SORBS1, CRY1, FRYL, STAC, TRIM24, CDC20, YY1, SCN4A, ANGPT1, CD244, HOXB6, CTSA, LOX, POT1, USP18, ANG, GOT1, EEF1A1, FBLL1, PLA2G1B, CIB1,
DNASE1, WNT5A, STAG2, KNL1, IGHV3-11, ANKRD26, CCNC, CXCR2, IL1RN, KDM2B, GSK3B, GGT2P, CPEB1, IL24, PLCB1, HLA-DRB5, CIAPIN1, AKR1C3, RPS6, VAV2, UTY, LCN2, MMD, GIPC2, HTRA2,
ZNF451, FBXO17, SETMAR, CTPS1, IL21, FOXP1, SEMA4D, PMEL, RAP1GAP, TNFRSF18, PDCD4, PLD2, THOC5, SRPK2, NR0B2, PER2, PDZD4, ATF6, PTMS, IFNA10, GPI, PPP5C, MDC1, HNRNPL, GART,
IDO1, CFAP90, FMNL1, FOXM1, FOXO3, MIR222, ARNT, MSH6, HMGA1, LAIR1, NPAT, NLRP4, ERCC1, TMEM200C, FLI1, KDM3B, TMEM200A, DTYMK, FRMD4B, GASK1B, BEX2, HIPK2, DNA2, CAMK2B, PSMD1,
HDAC8, CCL25, PKNOX1, KCNG1, DLL4, MYBL2, P2RX7, XPO6, RGPD1, MUC1, ANKHD1, IGF2, TSN, FCRL5, SRSF1, EIF2AK4, PCDHGA12, MAP2K3, INPPL1, MIR22, PPP2R5E, NANOG, AATF, TP73, PPP2CB,
DLK1, HOXD4, MAP2K4, TRADD, GPLD1, UGT2B17, RARB, CDC23, SEPTIN10, PPP6C, MAP2, RANBP1, SMC1A, SERPINB10, UNG, RHCE, PTPN13, LGALS1, NECTIN2, CCDC88C, TRIM27, BLK, CD300LF, GP9, PILRB,
TFPI, LGALS3, ZNF423, DKK1, MAML2, TAF4, STAT2, NFYB, HNRNPU, VCL, PDE7B, ITGB1, EGR2, KLRB1, SHH, MIRLET7C, GPR15, OSCP1, HNRNPA1, ABTB1, NKX6-2, CCL17, MIR221, PEG10, HOXB2,
DDX3X, CDR1, PLEKHA2, BNIP3, CCL3L1, UBASH3B, EPHB4, CDH5, WIF1, HMBS, IL9R, FGF7, EPHX1, CCL13, HMGB1, RPL34, MAGEA1, MIR107, HNMT, HOXA1, PPP3CC, SLCO1B3, SHMT2, BCL6B, ZYX,
HGS, PURA, MZF1, AMT, POU2AF1, PPP3CB, IGHV3-74, TSG101, PBXIP1, RAP1A, FZD3, BTG4, PAXBP1, USP32, ACOXL, KLK3, NFKBIE, WWC2, TRAF5, SMC3, RMDN2, HIPK1, ZNF331, UHRF1, CANX,
GTF2B, DUOXA1, TUBA1A, MAP4K5, CNR1, NABP1, IL6R, DDIT4, GPHN, GNPDA1, MANSC1, CBS, ATRX, USP20, PCSK5, IER5, PPP3CA, CENPU, CLEC11A, LITAF, MALT1, CREM, MS4A7, LARP4B, EIF1AD,
CD200R1, ARHGAP25, ABI2, MEIS2, SRGN, PPEF1, CREB3L4, CTSB, HMGCS1, GPRC5D, CD1C, FAT1, RANBP2, TAF8, NR4A1, CSK, HDAC4, GLI2, PLCG2, FOXO1, ALDH1A1, IGLV3-10, TRIM13, TP53INP1, CTSD,
IMPDH2, FRAT2, CD1E, LBR, NFKBIB, DDX19B, UBE2N, ZSCAN1, KIR3DL3, FCGR2B, PDE7A, KDM5A, SIGLEC9, SLC22A16, RNF31, CELA2A, MYO1F, IFT70B, CYRIA, LCE1C, YARS1, TRBV23-1, NCR3, PPP4C, KCNH2,
WNT9A, RORC, TRAF6, PIAS3, LSP1, MAZ, CD8A, MAP2K1, ERN1, BAGE2, TAC1, PRRC2A, BTBD18, SACM1L, SLC75A1, MDM4, ROCK1, IGKC, ADAM17, CD3E, ADORA3, NDUFA5, NTRK3, NFIA, RPS6KB2,
PGM2, KCNRG, CDH2, TLE5, FLT4, EGLN3, TIMP1, PRMT7, PTGDS, PLCB2, REV3L, ORC5, GLIPR1, PRMT5, ADSL, SMUG1, ANKRD28, FCER1G, H1-2, PRIMA1, TRIO, RABEP1, THBS1, HK1, SST,
TYR, F2R, RBSN, AKAP12, PTPN1, RNF38, PBK, SNX2, PRKAR1A, FUT7, PTPN7, BAGE3, GSTM2, CCL24, YAP1, CTBP1, PRKD2, CCN3, CIITA, IKZF2, CHRDL2, LILRA6, MYCT1, ATN1, PIK3CA,
HLA-DMA, PIAS4, EPHA4, LCOR, MIR212, HES5, INTS10, IGHJ1, ZNRF1, OR8U1, IGHV3-15, TRAM1L1, DDX51, TOPORS, C6orf89, YIF1B, BORCS5, LOH12CR2, ECT2L, GZMK, INTS6L, PAN3, HTATSF1, PGR, WNT3A,
HNRNPC, WNT2B, LRRC17, RNASEL, BLACE, AFM, ARID4A, CP, ROCK1P1, CD81, LEUTX, KIAA1549L, ZC3H15, TTC5, ARHGDIB, BID, ZNF687, ST13, TRIP11, SERPINB1, MEF2D, STYK1, PRKCZ, MARK2, BIK,
AUTS2, GNG12, GNL3L, UBA7, CTSC, MRO, LAG3, ARHGAP1, CHPF, DDX43, GLO1, SARNP, TRPM7, KIR2DS4, BRIP1, MIR27B, CBX5, LTK, PAGR1, TFR2, MARCKSL1, CAV1, LTC4S, ROPN1, FGF17,
RBP2, FGF6, DKK3, DYNLT1, SERPINB6, ZFP36L1, TP53I3, DFFB, CORO1A, DYRK1A, TLR2, ACIN1, HSPA5, CSF2RB, POLR1B, IGLC1, ZRSR2P1, CD8B2, HAUS1, TRMT5, SLC61A1, L3MBTL4, TUBGCP2, TUBB, ABCA2,
NT5DC3, NFIL3, HBB, CYP2C9, FCRL2, CLPS, CCDC28A, YPEL5, SLA, AFP, WT1-AS, FAM50A, CDC34, NME3, GRB10, PURB, CENPC, MYH9, SHC1, CA2, CCR4, REM1, SIRT2, SIGLEC14, SEBOX,
FGF19, HLA-DPA1, KAT7, TAT, UCK2, EIF6, PBX4, NCOR2, TIE1, MIR15B, RAD51C, LMO3, ACP5, AKT2, ZBTB4, ELF1, CAMK2G, ASS1, LATS1, USP9X, DMTF1, ITPR3, NBN, ADGRA3, CREB3,
PLAG1, CALCOCO2, S1PR5, MAPKAPK2, GC, HERC1, PFKFB2, PRDM2, LIF, BCL2L14, ID3, TYMP, RNF217, L3MBTL1, HSPD1, FOSL1, EMP2, PPP1R13L, ZNF282, FCGR2A, QNG1, IGKJ1, IGKJ2, CNOT6L, IGHV2-5,
ARL8B, IGHV1-18, HPSE, AVP, ITK, NAIP, DCC, MDH2, NFYA, LGALS9, SMPD2, HLA-DOA, CD82, VANGL2, RPTOR, SPTA1, RABGAP1L, ACHE, PVR, MIR130B, CST3, BEX1, SIAH2, ANXA6, CCR3,
ARHGAP32, BRWD1, AURKC, PTP4A3, RASGRP2, CMPK1, CD1B, HOXC4, TXNIP, ZNF436, ZMYM4, ENO1, CD180, CSN2, AKR1B1, BMP2, CA4, RNPEP, RALBP1, IGFBP7, ZNF629, ZNF569, ZNF763, ZNF501, ARHGAP17,
DCT, GAS2, CIP2A, RPS25, OCA2, MDH1, CRADD, ENTPD2, PFKM, SERPINE1, ARHGAP9, PPIE, SAMD9, H2BC7, H2BC4, DACH2, MIR145, YJU2, EIF5, PEBP1, ASF1A, DUSP3, HSF1, LILRA4, CD99,
DPH7, IGKV3-11, IGHV3-48, AGPAT4, TRGV7, TRGV2, TRGV8, IGHV3-72, MRPL50, SELPLG, TRGV11, COMMD3, KCNH3, TCFL5, SLCO1A2, SKI, AKTIP, NR2C1, PRC1, MICB, PRIM1, PDCD11, PIP4K2A, RLIM, SHISA2,
ATP9B, RAE1, MPIG6B, CRY2, CYLD, ST3GAL4, CDK5, ZNF44, ALDH1A2, S100A8, YES1, MSH5, ZFP91, MKRN2, CENPK, TNFSF18, SLC22A17, HNRNPH1, ARF1, EED, KSR1, FURIN, NPTXR, TSLP, MTSS1,
MIRLET7D, PER3, PTAFR, MYOD1, RAP2B, CTSS, BCL9, LMNB1, MGAT5, HELLS, RGS1, G0S2, CMTM5, PIK3R2, CFI, CCNG1, CRABP2, DOCK4, IFIT1, FLT3LG, PITPNB, CHST9, CAND2, PTCH1, CYP3A5,
CYCS, MYH1, YIPF1, PTCRA, NRF1, PANX3, CMC4, PKHD1L1, PSME3IP1, HACD4, C1RL, USP10, HAVCR1, ADAM21, ZNF580, CLP1, MYBL1, RBM12, NDUFB1, SPOCK3, SBF1, MED10, BLTP2, RPP21, FCSK,
CAB39L, LMO4, HMCES, IGLJ3, REXO2, RAB1A, NSA2, ST8SIA6, STRBP, ST8SIA1, CTRC, GNGT2, TNK2, PPP1R15B, CD151, FBXW10, B4GALNT1, ITGAD, RASA2, MIR31, EEF2, FOXN2, SETDB2, TADA1, TRIM39-RPP21,
FCRL6, RAI2, SPTSSB, FSHB, TSC22D1, PACSIN3, PCGF6, EFNA4, SYNJ2, ANKRD34B, TRBV2, CCL27, REXO4, C11orf21, OGFOD1, KCNK15, LIMD2, USE1, NIBAN3, H2AC6, TAX1BP1, CHFR, OSBPL3, ACP1, PLXNB1,
MYADM, PKMYT1, MYL12B, CDX1, RPL8, MUM1, RGMB, FOLR3, IPCEF1, GALNT11, LTV1, GUCY1B2, DOCK10, TIGAR, IGHV3-64, PRKAG1, CRNN, ARHGAP27, ARHGAP23, OARD1, FUT2, PDE1B, C6orf15, N4BP2, GRAMD1B,
RAB5B, IFNGR2, SEZ6L2, ATP6V1D, DPH5, ZMAT4, ZNF101, ARHGAP12, NUBPL, INSIG1, BCL7C, FCRL3, ETV5, CFAP20, SRSF11, RCBTB1, BKGD, JARID2, TNFSF11, PHLPP1, PIBF1, PTGR2, IGLV1-44, FAM20C, MTA1,
CDC42EP3, SEMA6C, TMEM176A, RBM6, DPF3, PASD1, PPM1D, WNT3, LHX1, FUCA2, FCRL4, TRIM8, RYBP, BRWD3, ENC1, ZEB1, ECH1, MYEOV, SLC3A2, RACGAP1, FER1L4, LY96, HIVEP1, ITGA3, GPM6A,
UPK3B, CCDC50, CMBL, SULF2, PDE4B, ZFP36, NAV3, ZMYM6, OLR1, AMFR, ECT2, SERPINB2, KLHDC1, ACP2, USP44, SPINT2, GPX7, P2RY11, PPAN-P2RY11, PATJ, RNASET2, PCNT, SH3KBP1, SPAG6, PI4K2B,
CIRBP, GPR62, E2F4, GPM6B, DAPK2, PANX2, PSMA6, RASSF7, TSPAN1, CCR8, DROSHA, ARHGAP24, PSMD4, DNAJC1, ZNF19, ZFP1, JADE3, TRAF4, ABCA1, TIMD4, UPF1, HOMER3, NT5C3A, WBP1L, TRBV19,
ZNF23, INTS5, DDX41, TNFRSF11B, PSTPIP2, PDZK1IP1, HK3, RHBDD1, LHFPL2, LYAR, PPP1R8, CERS1, P2RX2, RHBDL2, IGHV1-2, MAPK7, TM9SF4, IDNK, RMI1, YTHDF2, ZNF45, CHAF1B, LPXN, KPNA6, ZCRB1,
MYO18A, TPRG1L, RIN3, DDX18, NFRKB, BSN, ICOSLG, ZC3H18, SLC25A4, LINC02914, MIRLET7A3, CNTN3, ITGA10, GEMIN4, ENPP3, CPSF6, SH3D19, PRAP1, PRDX4, S1PR1, THAP12, PDIA6, CABCOCO1, NAT9, ABCG1,
FARP2, SETD3, CACNG8, FOXN3, SMG6, GNLY, WWC1, SERPINI2, TET3, NSD1, RSPO3, NUSAP1, ARHGAP19, DUSP14, CD84, NFKBID, IGLC3, H1-6, RHEBL1, ATG2B, TUG1, IGLV3-21, DUSP4, KCNN1, THRAP3,
ST7L, HMGB2, RMND1, RNF213, IL15RA, VAC14, GPC1, PPP1R16B, XCL2, CAPRIN2, MKNK2, CHEK2, HFE, NEBL, FRA10AC1, POU3F1, RPA2, ZNF148, KLF1, GBX1, TUBB1, SMAP1, REM2, SCML2, MLKL,
GMIP, IRAK3, WLS, TMEM176B, P2RX3, AEBP2, F8A1, F8A2, PRRX2, SIGLEC15, GALNT16, CDH15, SPHKAP, DACT3, ZNF280B, HOXD11, CT45A1, IFITM1, RPLP2, BCLAF1, ABI3, ZNF32, IFT57, ASMT, SERPINB8,
QRSL1, PCDH9, POFUT1, CDC25B, MS4A8, NPM2, IGHD3-10, SUSD2, BCAS3, AXIN1, COX6B1, TOB1, MYL12A, FCRLA, RPL23, LDHC, NNAT, FUCA1, MTERF1, WIPI2, HECW2, ZNF350, CHST8, EPHA5, NBPF10,
MAP3K9, GSTM5, ARHGAP22, ZFYVE9, SKAP1, HLA-DMB, VSIR, MS4A4A, IL27RA, RRM2, KSR2, SEMA4B, IGLV2-14, CARD6, GNAI3, SYT1, WNT5B, LMLN, RAB11B, LFNG, APOBEC3G, PDS5A, SMG1, TNFRSF25, KLRC4,
CBY3, PRUNE1, CTDSPL, DMRT2, UTF1, DUSP12, CSPG4, ZER1, USP40, RASEF, TRIB3, SEMA4C, MAD2L2, KLK10, COBLL1, KCNK5, ESM1, SLC28A1, LLGL1, GLOD4, IL17RB, GNG11, NANOGP1, NIPBL, MADCAM1,
CAPRIN1, MARCKS, CD28, ACOX3, CCL1, FXYD1, RNF144B, LECT2, CROCC, CD2AP, ST18, WNT10A, GRAP2, SEPTIN2, ZBTB48, PDCD7, MAN1A1, GIPC3, DPP7, TRPM5, LAMB3, IGHA1, CIBAR1, IRAK4, SRGAP1,
TNFSF4, SNRPA1, CTIF, P2RY2, TPP1, CCR9, PIK3IP1, STK25, TMSB4X, PLD1, MKNK1, SOX14, POLR2A, ORM2, MYLIP, KCNA5, COX7B, SESN1, PUM3, BTLA, ANAPC1, MXD4, IGLV1-50, API5, RAD51D,
GET1, TIMM10, CCL4L2, CDK2AP1, SERBP1, DVL2, SCX, GPRC5A, CHPT1, CCL4L1, RNF32, IGLV1-36, PARP9, NUDT1, PEBP4, IPO5, COX6C, ZBTB7C, RASSF3, CDKL3, WDR43, CMA1, ZBTB25, PACRG, PLIN3,
RGS19, RAD51AP1, HSD17B1, ADGRG1, TFAP2A, INTU, CTF1, MAP3K12, CXCL14, DLEC1, AP2M1, TPD52, FRS2, DSCAML1, CASP14, DLX3, ACP4, SHOC2, TEP1, SMARCA5, TRAF2, PDS5B, PPARGC1B, HDAC10, LHX2,
HES4, CCP110, DOCK9, KLF7, CTTN, GAL3ST1, TAP2, AXIN2, SULF1, MAP3K5, GSTO1, MAPRE2, RYK, SMARCD2, PIWIL1, HHIP, ODF4, ZBTB2, INCA1, GFRA2, OSBP2, CTPS2, CUEDC2, LRPPRC, IFNGR1,
RIMS2, TUBB4B, PSMB5, SUOX, ATG16L2, MTMR6, PHF1, PNMA1, NSUN5, RHBDD2, UVRAG, PACSIN2, NOCT, AOX1, MAGOHB, RPL12, UNC13D, RNF20, ABCB5, ZEB2, PLAAT4, GCAT, ATP9A, MSMB, ACKR5,
PTPRT, TCERG1L, NHLH2, PTPMT1, DDN, CLNK, BCL2L13, HMSD, GIGYF1, XRCC4, PNO1, ENTREP2, NKX2-4, TEX101, OSM, WSB1, MAPK4, DDX47, STEAP1, NBPF1, SFPQ, COL11A2P1, COL11A2, ADAR, RALGPS1,
RPA3, SAMSN1, ILF3, BST2, CPSF1, E2F1, COLQ, SESN3, EGF, SLTM, PPP2R3A, TNFRSF14, CNTFR, HES1, SAMD11, DCTN1, PMS1, CDH9, JAM3, SAMM50, CABS1, GLI3, DVL3, ALLC, E4F1,
SYN2, CNTN1, CXCL2, OLIG2, NOM1, TJP1, CPNE7, WARS2, SLC26A11, GIPC1, FXYD6, NUP188, RUSC2, IGHV6-1, DHX32, HSD17B4, EHMT2, ARHGAP4, NUDC, NLN, NR4A2, PPM1E, MBTD1, NTF3, EVI2B,
KIF3B, HOOK1, PARP11, FSCN3, GPR19, SLC12A9, RASSF10, MYOCD, APOC1, OTUD7B, MBD3, THBS2, TPH1, SRRM2, SV2B, XPO7, C9orf78, SPIDR, FAM133B, ADGRV1, PRDM14, TFAP2C, RAET1E, KCNN4, RPS27A,
FRG1BP, AGAP1, MGST2, NKX3-1, SLC5A8, HRC, RHOB, FSCN2, F10, FGF4, NOX5, NUDT9, UBE4A, WNT2, MYO6, RPS6KA1, FMN2, GPR176, PDCD2, CD101, ADD3, CAPN1, TGIF2, IARS1, OXA1L,
NALF2, TCF7, EML4, EPHA2, FGA, NUB1, ATP1A1, HOPX, ZC3H13, YIPF2, IGHV3-13, ACTL6A, NOP2, SNRPN, GRAP, GABARAPL2, RUVBL1, ALAS2, PTPRG, SYN3, PIN1, DYNC1H1, PMPCB, ADD2, GH2,
ALG10, PARP8, AFF2, MITF, POU4F1, IPO7, NUPR1, RGS3, EPHA3, SP110, RASGEF1B, ICOS, SMARCC2, ADGRF1, NCKAP5, PTH1R, KLF5, PPP2R5A, IRAG2, EBF2, CCNJ, HDGF, MON2, DUSP10, HOXB5,
MASTL, USP14, MCM8, EPS8, EPHA7, ARAP2, TP63, MIB1, GMPR, ATP5PF, PRKAR2A, NR2E1, TARBP1, TNFRSF9, NCOA3, ZNF296, PCDH1, NHLH1, ILDR1, PNPT1, FAM3A, DLGAP5, CDH7, ATG4B, EIF2AK2,
CDC16, RAD54L, AK1, ELMO1, ABCB8, THBS3, NXF2B, NXF2, CCNT2, TRIP12, CNOT7, EYA3, SIX2, GGT7, DDX3Y, SFN, LLGL2, BFSP2, ARIH2, WDR83, DBP, DDX6, URGCP, RER1, MEX3D,
BTG1, SLC6A15, MNAT1, PLCD1, RUVBL2, IL12B, SHKBP1, XDH, CECR2, JMJD6, NAV1, LY9, EPHA1, PRDM11, RMDN3, NADK, FAF1, RPL38, SKAP2, LDHAL6B, NTAN1, MEAF6, DIAPH1, RIC1, SPTB,
HVCN1, DOCK6, NR6A1, APEH, PIGY, BMAL2, WDR35, KMT5A, GCOM1, PPP6R2, LTB4R, UBE2Q1, ZNF692, PELO, ATP6AP1, CDC27, PANX1, TYROBP, NELFCD, GNG2, FSCN1, CBR1, TENM4, CHURC1, SSBP1,
ATP1A1-AS1, ERBB4, AK3, KLK6, PRKCB, XRN2, BCAS1, PRDX1, TNFAIP2, NOL9, TNFRSF12A, TPR, ZDHHC14, MIR363, RAB20, RORA, PDE8A, PTPN4, LGMN, BABAM2, NPRL3, SCARA3, NFIB, OIP5, SRPRA,
TLR8, RASA3, IGLL1, GRM1, HDAC7

Gene list: leukemia
A cancer that affects the blood or bone marrow characterized by an abnormal proliferation of blood cells.. A progressive, malignant disease of the blood-forming organs, characterized by distorted proliferation and development of leukocytes and their precursors in the blood and bone marrow. Leukemias were originally termed acute or chronic based on life expectancy but now are classified according to cellular maturity. Acute leukemias consist of predominately immature cells; chronic leukemias are composed of more mature cells. (From The Merck Manual, 2006)|A malignant (clonal) hematologic disorder, involving hematopoietic stem cells and characterized by the presence of primitive or atypical myeloid or lymphoid cells in the bone marrow and the blood. Leukemias are classified as acute or chronic based on the degree of cellular differentiation and the predominant cell type present. Leukemia is usually associated with anemia, fever, hemorrhagic episodes, and splenomegaly. Common leukemias include acute myeloid leukemia, chronic myelogenous leukemia, acute lymphoblastic or precursor lymphoblastic leukemia, and chronic lymphocytic leukemia. Treatment is vital to patient survival; untreated, the natural course of acute leukemias is normally measured in weeks or months, while that of chronic leukemias is more often measured in months or years. (Experimental Factor Ontology, EFO_0000565)
